Organism: Homo sapiens
Source: Harmonizome dataset GeneSigDB Published Gene Signatures
Set type: PubMedID
Association: gene-PubMedID associations by PubMedID of publication reporting gene signature
Measurement: association by data aggregation

Genes (71):
AKAP12, ANGPT2, APOL2, ARID1A, ARPC3, BRK1, C16orf54, CALN1, CDK11A, CHD7, CLPTM1L, COMMD8, COX7A2, COX7A2P2, CTSC, DAGLB, DELE1, EFNA1, EMB, FAM78A, FHIT, GFOD1, GHITM, HAAO, IGFBP7,
ITM2B, KCNK12, LAMP5, LGALS1, MBNL1, MEIS1, MIS18BP1, MME, MRPL33, MT1F, MVK, MYO5C, NAV1, NDUFC2, NFAT5, NYX, PDE4B, PLEKHG4B, PLPP1, POU4F1, PRKCZ, RAB2A, RASD1, S100A10, S100A4,
SAMHD1, SCP2, SEMA6A, SHANK3, SMIM20, SMIM7, SNRPE, SPTBN1, SRD5A1, SRP19, STK32B, TMCO1, TMT1A, TOR2A, TUSC1, TXNDC12, UBL3, YES1, ZNF667, ZNF827, ZNF91

Gene set: 20032505-TableS5
Study: PMID:20032505
Link: http://genesigdb.org/genesigdb/signaturedetail.jsp?signatureId=20032505-TableS5
